# Nuchal Cord

Organism: Rattus norvegicus
Source: Rat Genome Database disease ontology annotations
Evidence codes: ISO sequence orthology

A complication of pregnancy in which the UMBILICAL CORD wraps around the fetal neck once or multiple times. In some cases, cord entanglement around fetal neck may not affect pregnancy outcome significantly. In others, the nuchal cord may lead to restricted fetal blood flow, oxygen transport, fetal development, fetal movement, and complicated delivery at birth.

Genes annotated directly (3):
- Cacna1e (calcium voltage-gated channel subunit alpha1 E): ISO from ClinVar PMID:17660294
- Champ1 (chromosome alignment maintaining phosphoprotein 1): ISO from ClinVar PMID:25741868
- Tbck (TBC1 domain containing kinase): ISO from ClinVar PMID:25741868

Genes annotated directly: ISO from ClinVar (5):
- Cic (capicua transcriptional repressor)
- Dhx9 (DExH-box helicase 9)
- Igf1r (insulin-like growth factor 1 receptor)
- Kdm5b (lysine demethylase 5B)
- Scn2a (sodium voltage-gated channel alpha subunit 2)

Identifier: DOID:9004865
Synonyms: Double Nuchal Cord; Fetal Cord Entanglement; Fetal Cord Entanglements; Quadruple Nuchal Cord; Single Nuchal Cord; Triple Nuchal Cord
Parent terms: is a Fetal Diseases; is a Pregnancy Complications
